# SIAH2

Organism: Homo sapiens
Source: miEAA, NPInter mature

microRNAs (30):
hsa-miR-219a-1-3p hsa-miR-503-3p hsa-miR-3158-3p hsa-miR-1324 hsa-miR-571 hsa-miR-140-3p hsa-miR-618 hsa-miR-671-3p hsa-miR-548p hsa-miR-30a-3p hsa-miR-1226-3p hsa-miR-452-3p hsa-miR-1267 hsa-miR-199b-3p hsa-miR-3065-3p hsa-miR-30e-3p hsa-miR-30d-3p hsa-miR-218-1-3p hsa-miR-29a-3p hsa-miR-3162-5p hsa-miR-2052 hsa-miR-1321 hsa-miR-1972 hsa-miR-9-3p hsa-miR-605-5p
hsa-miR-30c-1-3p hsa-miR-589-3p hsa-miR-30b-3p hsa-miR-214-3p hsa-miR-4270
